Term: ICD10:K108
Species: Homo sapiens
Database: DISEASES (Jensen lab), knowledge channel; confidence from 1 to 5

Genes annotated directly (1):
- SH3BP2 (SH3 domain binding protein 2): confidence 5, MedlinePlus
